Absent penis
Homo sapiens, Human Phenotype Ontology gene annotations

Lack of recognizable penile structures.

Identifier: HP:0030261
Synonyms: Aphallia; Aplasia of the penis; Penis aplasia
Parent terms: is a Abnormal penis morphology

Genes with this phenotype in their diseases (1):
- TOE1 (target of EGR1, exonuclease): Pontocerebellar hypoplasia type 7 (ORPHA:284339, occasional)
